Organism: Mus musculus
Source: Enrichr library ChEA 2022
Set type: target genes near binding peaks of a transcription factor in ChIP experiments
Resource: https://maayanlab.cloud/chea3/

Genes (1399):
Aasdhppt, Abcc4, Dcc, Abcd4, Abce1, Abhd11, Abhd2, Abl1, Ablim1, Acot1, Acp6, Actc1, Actn1, Actn4, Actr3b, Actrt2, Acvr1, Acvr2a, Adam17, Adam19, Adamts6, Adcy5, Adipor2, Adk, Adnp,
Adora2b, Adrb3, Aebp2, Agpat1, Agpat5, Agtrap, Ahcy, Akap1, Aktip, Aldh2, Alg14, Amacr, Amd1, Amdhd2, Amot, Amotl2, Anapc10, Ank3, Ankrd10, Ankrd35, Ankrd52, Ankrd55, Ankrd6, Anp32a, Anxa6,
Ap2a1, Ap2b1, Apba1, Apba2, Apc, Apoa2, Apobec1, Aqp11, Arcn1, Por, Arhgap17, Arhgap21, Arhgap28, Arhgap4, Arhgap8, Arid5b, Arl15, Arl6ip5, Armc10, Armcx1, Armcx5, Arnt, Arrdc5, Arsa, Dok1,
Asb6, Asf1b, Asns, Asxl1, Atcay, Atg10, Atn1, Atp10d, Atp11b, Atp1a1, Atp2a2, Atp6v0a2, Atp6v1a, Atp6v1f, Atp8a1, Atxn2, Atxn7l1, Aurka, Axin2, B3galt4, B3gnt4, B4galt1, Bach1, Bahcc1, Bahd1,
Baiap2, Baiap2l1, Basp1, Bcar3, Bcas3, Bcat1, Bcl11a, Bcl2l14, Bcl6, Bcl9l, Bdnf, Bet1, Blnk, Bmi1, Bmp4, Bnip1, Bphl, Brca1, Brms1, Brpf3, Brwd1, Btbd3, Btn2a2, Bub1, C1qtnf9,
Cachd1, Cacna2d1, Calca, Calcb, Cald1, Calm1, Calr3, Calu, Camk2b, Camk2n1, Capns1, Capza2, Capzb, Casp3, Casp6, Casq2, Cast, Casz1, Cbx1, Cbx3, Cbx5, Cbx7, Ccdc12, Ccdc38, Ccdc60,
Ccdc85a, Cchcr1, Cckar, Ccnb3, Ccnd2, Ccnd3, Ccne1, Ccni, Ccnl2, Cct8, Cd200r1, Cd38, Cd4, Cd40lg, Cd47, Cd68, Cd86, Cdc42ep3, Cdc42ep4, Cdca2, Cdca3, Cdca7, Cdh1, Cdh3, Cdh8,
Cdkl3, Cdkn1a, Cdkn1b, Cds1, Cdsn, Cdx1, Cdx4, Cdyl, Cenpa, Cenpi, Cep152, Cep70, Cerkl, Cfp, Chchd3, Chd2, Chd7, Chek2, Chml, Chmp5, Chpt1, Chrna4, Chst10, Chst8, Cic,
Cidea, Cited2, Cited4, Cks1b, Cks2, Clcn3, Cldn14, Cldn3, Cldn4, Clk4, Cln6, Cltc, Cmas, Cnga1, Cnga3, Cnn3, Cnot10, Cntf, Cntnap1, Cntnap3, Cobl, Col18a1, Commd3, Commd7, Coq10a,
Coq2, Coro6, Cox11, Cox6b2, Cox7b, Cpa2, Creb5, Cripto, Crispld1, Crmp1, Crtac1, Crygd, Cryzl1, Cse1l, Csnk1a1, Csnk1e, Cspp1, Cst3, Cstf1, Gip, Ctdsp2, Cxxc4, Cxxc5, Cysltr1, Dab2ip,
Dact1, Dact2, Dag1, Dalrd3, Dazap1, Dbf4, Dbp, Dcp1b, Dctn4, Dcun1d3, Ddah1, Ddc, Ddhd1, Ddit3, Ddit4, Ddit4l, Ddr1, Ddx17, Ddx42, Dedd, Defb1, Dennd2c, Derl3, Det1, Dgkb,
Dgke, Dgkq, Dhrs3, Dhx32, Dhx9, Dido1, Dkk1, Dlgap1, Dlgap2, Dlgap3, Dll1, Dll4, Dmd, Dmkn, Dmtn, Dmxl1, Dnajc6, Dnd1, Dnmbp, Dnmt3a, Dnmt3b, Doc2b, Dock5, Dpp6, Dppa2,
Dppa3, Dppa4, Dppa5a, Dpysl3, Dpysl4, Drc5, Drc8, Dst, Dus3l, Dusp1, Dusp12, Dusp19, Dusp4, Dusp6, Dyrk3, Dzip1, E2f6, Echdc2, Ect2, Edn1, Eefsec, Egf, Egln3, Ehd4, Ehf,
Eif1, Eif2ak3, Eif4a1, Eif4a2, Eif4b, Eif4g3, Eif5a, Elavl2, Elavl4, Ell3, Elmo1, Elovl6, Emb, Eml4, Enah, Eno1, Enoph1, Enpp2, Enpp3, Hlf, Epb41l2, Epb41l3, Epb41l4a, Epc1, Epc2,
Epha1, Epha3, Ephb4, Ephx2, Epn2, Eps15, Eras, Esrrb, Etv1, Etv4, Etv5, Evc2, Evx1, Exosc5, Ext1, Eya1, Ezh2, F11, F2rl1, Fahd1, Fancc, Fasn, Fblim1, Fbp2, Fbxl13,
Fbxo15, Fbxo27, Fbxo36, Fcho2, Fez2, Fgd4, Fgf1, Fgf10, Fgf21, Fgf5, Fgfbp1, Fgfr1, Fgfr2, Fhit, Fignl1, Fkbpl, Flad1, Flcn, Fli1, Flrt3, Fmn1, Fnbp4, Fndc7, Foxa2, Foxb1,
Foxd4, Foxh1, Foxn4, Foxp1, Frat2, Frs2, Fryl, Fscn1, Fstl1, Fubp3, Fut9, Fzd10, Fzd2, Fzd8, G6pc2, Gabrp, Gad2, Gadd45g, Galnt1, Galr2, Gamt, Gata3, Gatad2b, Gbe1, Gbx2,
Gclm, Rgs16, Gdf3, Gemin7, Gimap4, Gja1, Gjb3, Gjb5, Glcci1, Glod5, Glra2, Glud1, Glul, Cycs, Gmeb1, Gna13, Gna14, Gnat1, Gnpnat1, Gnrh1, Golph3, Gpa33, Gpc4, Gpc6, Gpd1l,
Gpr108, Gpr153, Gpr19, Gpr21, Gpr50, Gpr6, Gpr83, Gpr87, Gprasp1, Gprc5a, Gpx4, Gramd1a, Grap2, Grb2, Grhl3, Gria3, Grik3, Grm4, Grm8, Grsf1, Grtp1, Gsc, Gse1, Gsk3a, Gsta2,
Gsta4, Gtf2h5, Gtf2ird2, Guca2a, Hagh, Has3, Hax1, Hbs1l, Hck, Hdlbp, Heg1, Helz, Hes3, Hesx1, Hexa, Hexb, Hexim1, Hhip, Hibadh, Hic2, Hip1, Hk1, Hk2, Hk3, Hmg20a,
Hmgcr, Hmmr, Hnmt, Hook2, Hormad2, Hoxa10, Hoxa11, Hoxa7, Hoxa9, Hoxb1, Hoxb13, Hoxb2, Hoxb4, Hoxb6, Hoxc12, Hoxd11, Hoxd12, Hoxd3, Hoxd4, Hps4, Hs3st3b1, Hs6st1, Hs6st2, Hsh2d, Hsp90aa1,
Hsp90ab1, Hspa1b, Hspa1l, Hspb1, Hspbap1, Htr1b, Huwe1, Hvcn1, Hyal1, Hyal3, Icmt, Id1, Idua, Ier5l, Ifitm1, Ifitm2, Ifitm5, Igf1, Igf2, Igf2bp2, Igf2bp3, Igfbp2, Igsf1, Il17rd, Il20ra,
Il2rg, Il6st, Impa2, Ing1, Inppl1, Rif1, Ints2, Invs, Iqck, Ireb2, Irx2, Irx4, Itga1, Itga9, Itgav, Itgb1bp1, Itgb3, Itgb5, Itgb6, Itgb8, Itpk1, Izumo1, Jag1, Jakmip1, Jam2,
Jarid2, Katnb1, Kbtbd3, Kbtbd8, Kcmf1, Kcnc4, Kcng3, Kcnh7, Kcnip2, Kcnip4, Kcnj16, Kcnj8, Kcnmb2, Kcnn2, Kctd15, Kctd3, Kctd9, Kdelr3, Khdrbs1, Khsrp, Kif11, Kif18a, Kif21a, Kif23, Kif3a,
Kif5a, Kifc3, Kirrel2, Kit, Klf12, Klf2, Klf3, Klf9, Klhdc7a, Klhl2, Klhl21, Klhl26, Klhl32, Klhl34, Klhl5, Mafa, Kncn, Kpnb1, Krt1, Krt12, Krt8, Krtap13-1, Krtdap, Ksr1, L1td1,
L3mbtl2, Lama1, Lama5, Lamc3, Larp7, Lats2, Lbx2, Lcor, Ldb1, Ldhb, Lef1, Lefty1, Lefty2, Leng8, Letmd1, Lgr4, Lhx1, Lima1, Liph, Llgl2, Lmbrd2, Lmo3, Lnpep, Lnx1, Lonrf1,
Lonrf2, Loxl3, Loxl4, Lpp, Lrch4, Lrig3, Lrpap1, Lrrc15, Lrrc18, Lrrc2, Lrrc23, Lrrc28, Lrrc34, Lrrc57, Lrrn2, Lrrtm3, Luzp1, Ly96, Lyrm1, Lysmd3, Mad1l1, Maged1, Magi1, Maml1, Map3k3,
Map3k7, Map3k8, Map4k3, Map4k4, Mapk4, Mapkap1, Mapkbp1, Ebf3, Mas1, Masp2, Mat2b, Max, Mbd6, Mbtps1, Mbtps2, Mcam, Mcf2, Mcf2l, Mcl1, Mcrs1, Mcts1, Mdk, Med12, Mef2b, Mef2d,
Megf9, Meis1, Meox2, Mep1a, Mettl6, Mgat3, Mgat4a, Mgat4c, Mid1ip1, Midn, Mknk1, Mkrn1, Mlh3, Mllt1, Mllt10, Mllt6, Mlx, Mlxip, Mmachc, Mmp11, Mmp25, Mn1, Mobp, Mocos, Morf4l2,
Mov10, Mpeg1, Mpp2, Mpp7, Mras, Mrfap1, Mrps18b, Ms4a10, Msgn1, Msh6, Msi2, Msln, Msmb, Msx2, Mthfd1, Mthfr, Mtrf1l, Mtss1, Mtus1, Muc1, Mxra7, Mybl2, Mycn, Myd88, Myh9,
Myo3b, Myo5a, Myo7a, Nab2, Nagk, Nanog, Nat9, Nbr1, Ncam1, Ncaph, Ncf1, Ncf2, Ncoa4, Ncor2, Ndrg4, Ndst1, Nefl, Neil1, Nek9, Neurod1, Neurog1, Neurog2, Nfam1, Nfatc3, Nfe2l1, Nrf1,
Nfe2l2, Nfib, Nfkbia, Nfkbil1, Nfkbiz, Nhsl1, Nid2, Nit2, Nkiras2, Nkx1-2, Nkx2-2, Nkx6-1, Nlgn2, Nlgn3, Nodal, Myc, Nolc1, Notch1, Notch4, Npepps, Nptx2, Npy, Nqo1, Nr0b1, Nr2e1,
Nr6a1, Nras, Nrip1, Nrtn, Nsf, Ntn1, Ntrk2, Nucks1, Nudt1, Nup153, Nup35, Nxph3, Ociad2, Ogt, Olfml2a, Olig2, Olig3, Olr1, Onecut1, Opn3, Osbpl1a, Osbpl3, Osbpl6, Ostf1, Otop1,
Otx1, Otx2, P2rx3, P4ha3, Pak4, Palld, Parp1, Patz1, Pax6, Pax7, Pax9, Pccb, Pcdh8, Pcdhga11, Pcdhga9, Pcdhgb5, Pcdhgb7, Pcdhgc3, Pcgf1, Pdcd7, Pde1a, Pde4dip, Pde7a, Pde8a, Pde8b,
Pdgfa, Pdgfc, Pdgfra, Pdgfrl, Pdha1, Pdhb, Pdk1, Pdlim1, Pdlim4, Pdpk1, Pdpn, Pdzk1, Pecam1, Pef1, Peg10, Pelp1, Pepf, Pex12, Pex14, Pfkp, Pgm3, Phactr1, Phc1, Phf10, Phf12,
Phf13, Phf8, Phip, Phtf2, Pigg, Pik3cd, Pik3r1, Pim1, Pipox, Pitpnc1, Pitpnm3, Pkia, Pkmyt1, Pla2g4e, Plcg2, Pld4, Plekha1, Plekha2, Plekha7, Plekhg1, Plekhg3, Plekhh3, Pllp, Plscr1, Pltp,
Rpa2, Polr2a, Porcn, Pou2f3, Pou5f1, Pou6f2, Ppef2, Pphln1, Ppm1b, Ppm1k, Ppp1r10, Ppp1r11, Ppp1r15b, Ppp1r16a, Ppp1r1a, Ppp1r3b, Ppp1r9b, Ppp2r1a, Ppp2r2b, Ppt1, Prdm14, Prepl, Mbp, Prkab1, Prkar2a,
Pkd2, Rax, Prmt8, Prps1, Prr11, Prr13, Prrg4, Prrx2, Prss8, Psmb1, Ptch1, Pten, Ptf1a, Ptgfrn, Ptgs1, Ptk7, Ptpn13, Ptpn2, Ptpro, Ptprt, Ptprz1, Pura, Pvr, Rab11b, Rab11fip2,
Rab20, Rab2b, Rab38, Rab3ip, Rab5a, Rabgap1l, Rac2, Raf1, Rai14, Ralbp1, Ranbp2, Rap1b, Rapgef2, Rapgef3, Rapgef5, Rapgefl1, Rarg, Rasal2, Rasgrp1, Rasip1, Rasl11b, Rassf3, Raver1, Rbbp5, Rbbp7,
Rbm14, Rbm15, Rcn1, Rdx, Reep3, Reg3g, Rerg, Rest, Rfc5, Rffl, Rfx1, Rfx2, Rfx4, Rgma, Rgmb, Rgs12, Rhbdd2, Rhd, Rhob, Rhof, Rhpn2, Ric8b, Ripk4, Ripply1, Rnase12,
Rnaseh2b, Rnf125, Rnf13, Rnf151, Rnf26, Rnf32, Snurf, Rnf5, Robo1, Robo2, Ror1, Rpa3, Rpap1, Rpia, Rpl10, Rpl13, Rpl21, Rpp25, Rprm, Rps10, Rps18, Rps19, Rps2, Rps21, Rps23,
Rps29, Rps6ka2, Rps6ka3, Rragd, Rtp4, Rybp, S100a1, S100a11, S100a13, Saa4, Sacs, Sall1, Sall4, Samm50, Sash1, Satb1, Saxo6, Sbk1, Scamp3, Scarb2, Scgb3a1, Scgn, Schip1, Scn1a, Scn3a,
Scrt1, Sctr, Scyl2, Sdhb, Sec61g, Secisbp2, Sema3d, Sema4b, Sema5b, Sema6c, Serac1, Serbp1, Serf2, Spic, Sesn2, Sesn3, Set, Sez6, Sfrp1, Sfrp5, Sftpd, Spp1, Sh3bp1, Sh3bp4, Sh3kbp1,
Sh3rf1, Shc1, Shc4, Shf, Shroom3, Sirpa, Slc12a2, Slc12a4, Slc12a6, Slc12a8, Slc12a9, Slc13a2, Slc14a2, Slc15a1, Slc15a4, Slc16a2, Slc16a6, Slc1a1, Slc25a36, Slc25a40, Slc27a2, Slc27a3, Slc29a1, Slc30a3, Slc35f2,
Slc37a1, Slc38a1, Slc38a12, Slc38a4, Slc39a10, Slc39a14, Slc43a1, Slc44a3, Slc44a4, Slc45a4, Slc5a1, Slc5a11, Slc6a1, Slc6a15, Slc6a7, Slc7a3, Slc7a7, Slc7a8, Slc7a9, Slc9a2, Slc9a9, Slco2a1, Slco5a1, Slit2, Slmap,
Smad6, Smad7, Smarca2, Smcr8, Smg5, Smg7, Smpd1, Sms, Snai1, Snai3, Snap23, Snrpn, Snw1, Snx10, Snx11, Snx13, Socs2, Socs3, Sorbs1, Sox2, Sox6, Sp1, Sp3, Sp8, Spaca5,
Spag7, Spag9, Sparc, Sparcl1, Spats1, Spc24, Spin1, Spire1, Spire2, Spock3, Sppl3, Spred1, Spred2, Spry1, Spry2, Spry4, Spsb2, Sptlc2, Src, Srgap3, Srms, Srp68, Ssbp3, St8sia1, Stac2,
Stard13, Stard4, Stat3, Stat4, Stil, Stk35, Stk38l, Stk39, Stk40, Stmn1, Stmn2, Stmn3, Stox2, Stra6, Stx1a, Stxbp4, Sulf2, Sumo3, Syncrip, Syne2, Synj2, Sypl2, Taar2, Tac4, Taf1,
Tagln3, Tapbp, Tars2, Tatdn2, Tbc1d1, Tbc1d13, Tbc1d8b, Tbc1d9, Tbl1xr1, Tbp, Tbrg1, Tbx3, Tbx4, Tcea1, Tcea3, Tceal8, Tcf3, Tcf7, Tcf7l2, Tdrd3, Tdrkh, Tecta, Tesk2, Tex2, Tex264,
Tfpi, Tgfa, Tgfbr3, Tgm2, Thap2, Thbs2, Thoc7, Thra, Thumpd3, Tigd2, Tigd5, Timd4, Timp4, Tiparp, Tjp2, Tktl2, Tle3, Tle4, Tle6, Tlr3, Tlx2, Tm2d2, Tmc6, Tmc8, Tmed1,
Tmeff1, Tmem106a, Tmem108, Tmem123, Tmem132d, Tmem140, Tmem144, Tmem168, Tmem60, Tmem79, Tmem87b, Tmem97, Tmod3, Tmprss11a, Tmsb10, Tmsb4x, Tnfaip8, Tnfrsf19, Tnfrsf1b, Tnfsf9, Tnip1, Tnk1, Tnk2, Tnrc6b, Tnrc6c,
Tns3, Tomm40l, Tomm7, Top3a, Tpd52, Tpm3, Tpm4, TPTE2, Traf4, Traf7, Trerf1, Trh, Trib2, Trim2, Trim25, Trim36, Trim45, Trim71, Trim8, Trip10, Trip12, Trit1, Trmt1, Trp53, Trpm1,
Tsc22d4, Tshz2, Tshz3, Tspan15, Tspan9, Ttc23, Ttn, Ttyh1, Tubb2b, Tubb3, Twsg1, Tyk2, Tyro3, Ubap2, Ubb, Ube2b, Ube2d2a, Ube2v2, Ube2z, Ubl3, Ubl7, Uchl1, Ufm1, Uhrf1, Uhrf2,
Ulk1, Uncx, Upp1, Upp2, Uprt, Urm1, Usp1, Usp10, Usp11, Usp12, Usp28, Usp39, Usp43, Usp48, Usp49, Usp5, Utf1, Utrn, Uts2r, Vangl1, Vars2, Vav3, Vdac1, Vegfc, Vgf,
Vgll4, Vim, Vit, Vpreb3, Vps52, Vwf, Wac, Wasl, Wdr47, Wdr5, Wdr55, Wdr82, Wee1, Wnt3, Wnt8a, Wsb2, Xrn2, Yars2, Ybx1, Yipf5, Ypel5, Ywhag, Ywhaq, Yy2, Zbtb16,
Zbtb22, Zbtb34, Zbtb7a, Zc3h12a, Zc3hav1, Zcchc8, Zcrb1, Zdhhc14, Zfand2a, Zfand5, Zfp1, Zfp36l1, Zfp42, Zfp57, Zfpm1, Zfr, Zic2, Zic5, Znhit3, Sp2, Zscan10, Zswim1, Zw10

Gene list: NANOG 18347094 ChIP-ChIP MESCs Mouse
Study: PMID:18347094
